Structure: dorsal longitudinal indirect flight muscle cell
Species: Drosophila melanogaster
Database: Alliance of Genome Resources curated wild-type expression
Description: Any muscle cell (FBbt:00005074) that is part of some dorsal longitudinal indirect flight muscle (FBbt:00058883).
Identifier: FBbt:00003362
Synonyms: DLM cell; dorsal longitudinal muscle cell; dorsal medial indirect flight muscle cell; dorsal medial muscle cell; dorsal median muscle cell; dorso-longitudinal muscle cell
Parent terms: is a muscle cell of flight power muscle; part of dorsal longitudinal indirect flight muscle

Genes expressed here (13):
- ebd1 (earthbound 1): (pupal stage P6, immunohistochemistry) PMID:21399610; (pupal stage, immunohistochemistry) PMID:21399610; 1 more
- b (black): (adult stage, RNA in situ) PMID:8376987
- mbc (myoblast city): (pupal stage P6, RT-PCR) PMID:22008792
- Act88F (Actin 88F): (adult stage, in situ reporter) PMID:22008792; (pharate adult stage, in situ reporter) PMID:22008792; 17 more
- vg (vestigial): (pupal stage P6, immunohistochemistry) PMID:12921740
- ewg (erect wing): (pupal stage P6, immunohistochemistry) PMID:9012497; (pupal stage P5(i), immunohistochemistry) PMID:9012497; 4 more
- blow (blown fuse): (pupal stage P6, RT-PCR) PMID:22008792
- Mhc (Myosin heavy chain): (pupal stage P6, RT-PCR) PMID:22008792
- sing (singles bar): (pupal stage P6, RT-PCR) PMID:22008792
- Itpr (Inositol 1,4,5,-trisphosphate receptor): (pupal stage, immunohistochemistry) PMID:7556937
- kirre (kin of irre): (pupal stage P5(ii), immunohistochemistry) PMID:23048185; (pupal stage P6, immunohistochemistry) PMID:23048185
- sd (scalloped): (pupal stage P6, in situ reporter) PMID:12921740
- Rbf (Retinoblastoma-family protein): (pharate adult stage P12(i), immunohistochemistry) PMID:30650361; (pharate adult stage P9, immunohistochemistry) PMID:30650361; 10 more
